Single cell expression cluster 67: Plasma cells - Plasma cell differentiation
Homo sapiens, Human Protein Atlas

Genes (116):
- RPL36A-HNRNPH2 (RPL36A-HNRNPH2 readthrough)
- BGLAP (bone gamma-carboxyglutamate protein)
- HOMER3 (homer scaffold protein 3)
- CD79A (CD79a molecule)
- MEF2B (myocyte enhancer factor 2B)
- SPCS1 (signal peptidase complex subunit 1)
- IGLV3-9 (immunoglobulin lambda variable 3-9)
- CRYBA4 (crystallin beta A4)
- PABPC4 (poly(A) binding protein cytoplasmic 4)
- IGKV2D-26 (immunoglobulin kappa variable 2D-26)
- JTB (jumping translocation breakpoint)
- IGHV2-26 (immunoglobulin heavy variable 2-26)
- UFM1 (ubiquitin fold modifier 1)
- IGKV1D-43 (immunoglobulin kappa variable 1D-43)
- JCHAIN (joining chain of multimeric IgA and IgM)
- MEI1 (meiotic double-stranded break formation protein 1)
- IGHV1-24 (immunoglobulin heavy variable 1-24)
- IGLC2 (immunoglobulin lambda constant 2)
- IGLV9-49 (immunoglobulin lambda variable 9-49)
- SMARCB1 (SWI/SNF related BAF chromatin remodeling complex subunit B1)
- PRDM1 (PR/SET domain 1)
- IGLL5 (immunoglobulin lambda like polypeptide 5)
- LINGO1 (leucine rich repeat and Ig domain containing 1)
- IGLV2-23 (immunoglobulin lambda variable 2-23)
- TGDS (TDP-glucose 4,6-dehydratase)
- IGLC3 (immunoglobulin lambda constant 3 (Kern-Oz+ marker))
- BMI1 (BMI1 proto-oncogene, polycomb ring finger)
- WNT10A (Wnt family member 10A)
- IGLV3-27 (immunoglobulin lambda variable 3-27)
- TRADD (TNFRSF1A associated via death domain)
- IGHA2 (immunoglobulin heavy constant alpha 2 (A2m marker))
- SMIM7 (small integral membrane protein 7)
- KDELR2 (KDEL endoplasmic reticulum protein retention receptor 2)
- KRTCAP2 (keratinocyte associated protein 2)
- NOTCH2NLC (notch 2 N-terminal like C)
- IGFLR1 (IGF like family receptor 1)
- CISD2 (CDGSH iron sulfur domain 2)
- PMF1-BGLAP (PMF1-BGLAP readthrough)
- FXN (frataxin)
- IGHV3-13 (immunoglobulin heavy variable 3-13)
- NUDT22 (nudix hydrolase 22)
- IGLV7-43 (immunoglobulin lambda variable 7-43)
- IGHV4-28 (immunoglobulin heavy variable 4-28)
- HAX1 (HCLS1 associated protein X-1)
- IGHV4-59 (immunoglobulin heavy variable 4-59)
- SPCS2 (signal peptidase complex subunit 2)
- IGHG1 (immunoglobulin heavy constant gamma 1 (G1m marker))
- JSRP1 (junctional sarcoplasmic reticulum protein 1)
- B2M (beta-2-microglobulin)
- PDK1 (pyruvate dehydrogenase kinase 1)
- BCAS2 (BCAS2 pre-mRNA processing factor)
- RNF113A (ring finger protein 113A)
- IGHV4-61 (immunoglobulin heavy variable 4-61)
- SELENOS (selenoprotein S)
- DERL3 (derlin 3)
- IGHV4-34 (immunoglobulin heavy variable 4-34)
- IGLV1-36 (immunoglobulin lambda variable 1-36)
- TMEM258 (transmembrane protein 258)
- U2AF1L4 (U2 small nuclear RNA auxiliary factor 1 like 4)
- ISL2 (ISL LIM homeobox 2)
- COMMD3-BMI1 (COMMD3-BMI1 readthrough)
- TXNDC15 (thioredoxin domain containing 15)
- IGHV7-4-1 (immunoglobulin heavy variable 7-4-1)
- OGFOD3 (2-oxoglutarate and iron dependent oxygenase domain containing 3)
- CORO7-PAM16 (CORO7-PAM16 readthrough)
- HTRA2 (HtrA serine peptidase 2)
- TMEM205 (transmembrane protein 205)
- TVP23B (trans-golgi network vesicle protein 23 homolog B)
- TP53I13 (tumor protein p53 inducible protein 13)
- IER3IP1 (immediate early response 3 interacting protein 1)
- CUTA (cutA divalent cation tolerance homolog)
- IGLV5-45 (immunoglobulin lambda variable 5-45)
- TAPBPL (TAP binding protein like)
- SMDT1 (single-pass membrane protein with aspartate rich tail 1)
- ATAD3C (ATPase family AAA domain containing 3C)
- TNFRSF17 (TNF receptor superfamily member 17)
- IGKC (immunoglobulin kappa constant)
- CYBA (cytochrome b-245 alpha chain)
- ENSG00000284554
- SLC17A9 (solute carrier family 17 member 9)
- FCRL4 (Fc receptor like 4)
- HLA-B (major histocompatibility complex, class I, B)
- SEC61G (SEC61 translocon subunit gamma)
- IGLV3-25 (immunoglobulin lambda variable 3-25)
- COMMD3 (COMM domain containing 3)
- IGKV3OR2-268 (immunoglobulin kappa variable 3/OR2-268 (non-functional))
- HMGN4 (high mobility group nucleosomal binding domain 4)
- IGHA1 (immunoglobulin heavy constant alpha 1)
- FKBP11 (FKBP prolyl isomerase 11)
- IGHM (immunoglobulin heavy constant mu)
- FBXO4 (F-box protein 4)
- NOMO2 (NODAL modulator 2)
- ENSG00000273047
- TMEM107 (transmembrane protein 107)
- IGLV3-19 (immunoglobulin lambda variable 3-19)
- CCDC142 (coiled-coil domain containing 142)
- ATG5 (autophagy related 5)
- SSR4 (signal sequence receptor subunit 4)
- MANEA (mannosidase endo-alpha)
- IGLV1-40 (immunoglobulin lambda variable 1-40)
- SEL1L (SEL1L adaptor subunit of SYVN1 ubiquitin ligase)
- AC004556.3
- IGHV1-69D (immunoglobulin heavy variable 1-69D)
- TXNDC5 (thioredoxin domain containing 5)
- CCR10 (C-C motif chemokine receptor 10)
- HSD17B8 (hydroxysteroid 17-beta dehydrogenase 8)
- UBE2J1 (ubiquitin conjugating enzyme E2 J1)
- IGLC7 (immunoglobulin lambda constant 7)
- IGLV5-48 (immunoglobulin lambda variable 5-48 (non-functional))
- IGLV6-57 (immunoglobulin lambda variable 6-57)
- LRRC14 (leucine rich repeat containing 14)
- FAABTP (fatty acid amide binding transmembrane protein)
- PIM2 (Pim-2 proto-oncogene, serine/threonine kinase)
- EEF1D (eukaryotic translation elongation factor 1 delta)
- TRAM1 (translocation associated membrane protein 1)
- B4GALT3 (beta-1,4-galactosyltransferase 3)
